Organism: Rattus norvegicus
Source: Gene Ontology annotations
Aspect: molecular function
Evidence codes: IBA biological aspect of ancestor; IEA electronic annotation; ISO sequence orthology

Genes annotated directly (1):
- Ppme1: enables, IEA; IBA; ISO

GO term: protein methylesterase activity
Catalysis of the reaction: protein amino acid methyl ester + H2O = protein amino acid + methanol.
Identifier: GO:0051723
Synonyms: protein carboxylic ester hydrolase activity
Parent terms: is a carboxylic ester hydrolase activity; is a catalytic activity, acting on a protein
